Gene set: PMC3190874__F2
Species: Homo sapiens
Database: Harmonizome dataset PFOCR Pathway Figure Associations 2023
Description: FcERI signaling pathway is negatively regulated by a number of cell surface and intracellular proteins that act at various points in the FcERI signaling network (Pathway Figure Optical Character Recognition, )
Study: PMC3190874
Link: https://pfocr.wikipathways.org/figures/PMC3190874__F2.html
Set type: pathway

Genes (8):
CSK, SYK, BTK, LAT, FYN, TRPM4, TLR4, LYN
